Set: cd44
Organism: Homo sapiens
Source: Harmonizome dataset GeneRIF Biological Term Annotations
Set type: biological term
Association: gene-biological term associations from literature-supported statements describing functions of genes
Measurement: association by literature curation
CD44 molecule (Indian blood group). The protein encoded by this gene is a cell-surface glycoprotein involved in cell-cell interactions, cell adhesion and migration. It is a receptor for hyaluronic acid (HA) and can also interact with other ligands, such as osteopontin, collagens, and matrix metalloproteinases (MMPs). This protein participates in a wide variety of cellular functions including lymphocyte activation, recirculation and homing, hematopoiesis, and tumor metastasis. Transcripts for this gene undergo complex alternative splicing that results in many functionally distinct isoforms, however, the full length nature of some of these variants has not been determined. Alternative splicing is the basis for the structural and functional diversity of this protein, and may be related to tumor metastasis. [provided by RefSeq, Jul 2008] (NCBI Entrez Gene Database, 960)

Genes (213):
ABCB1, ABL1, ADAM10, ADAM17, ADAMTS5, ALCAM, ALDH1A1, ALDH1A2, ALDH1A3, AR, ARHGEF1, ARHGEF12, BCAP31, BCL2, BCL2L1, BCL2L11, BCR, BMI1, BSG, CA9, CAMK2A, CASP3, CBX3, CD151, CD24,
CD27, CD38, CD4, CD44, CD70, CD81, CD93, CDH1, CDH13, CDH3, CDKN1A, CDKN2A, CLEC4G, COL4A1, CREB1, CTNNB1, CTTN, CX3CL1, CXCL10, CXCL12, CXCL8, CXCR3, CXCR4, DCAF1, DKK1,
DMP1, DNM2, DYRK3, EGFR, EGR1, EPCAM, ERBB2, EZR, FASLG, FASN, FKBPL, FLT4, FN1, FOSL1, GLG1, GMNN, HAS1, HGF, HIF1A, HMMR, HPX, HYAL1, ICAM1, IFNG, IGF1,
IGF2BP3, IGFBP3, IGH, IL18, IL1B, IL24, IL4, ITGA3, ITGA4, ITGA5, ITGA6, ITGAV, ITGB1, ITGB3, ITGB5, ITIH2, JUN, KDM5A, KDR, KIT, KRAS, KRT19, KRT20, KRT5, L1CAM,
LGR5, LYVE1, MAP2K1, MAPK1, MAPK14, MAPK3, MAPK8, MARCHF4, MARCHF8, MCL1, MET, MIR106B, MIR139, MIR199A1, MIR199A2, MIR21, MIR328, MIR34A, MIR7-1, MIR708, MKI67, MMP13, MMP14, MMP2, MMP3,
MMP9, MSI1, MSN, MSR1, MUC5B, MYC, NANOG, NES, NF2, NFKB1, NME1, OTP, PCBP1, PCNA, PDCD4, PDGFRB, PDHX, PDPN, PIK3CA, PLA2G2A, PLCE1, PLK1, PRKCA, PRKCE, PROM1,
PTGS2, PTK2, PTPN6, PTPRC, PVR, RAC1, RAF1, RDX, RET, RUNX2, SDC1, SDC4, SELE, SELL, SELP, SELPLG, SIX1, SLC16A1, SLC16A4, SLC16A7, SLC1A2, SLC9A1, SLC9A7, SMAD4, SMAD5,
SMARCA2, SMARCA4, SNAI2, SPHK1, SPN, SPP1, SRC, SRRM1, SRSF2, SRSF6, STAB2, STAT3, TCF7, TCF7L2, TFAP2A, TFCP2, TGFB1, TGFBR1, TGM2, THAP11, TIAM1, TIMP1, TIMP3, TLR2, TLR3,
TLR4, TNC, TNF, TP53, TP63, TWIST1, VCAM1, VCAN, VEGFA, VIM, WNT5A, YBX1, YWHAQ
